Endemic Cretinism
Homo sapiens, DisGeNET, all sources

UMLS: C0342200
Class: Disease or Syndrome

Score 0.3 or more (4):
- TSHR (thyroid stimulating hormone receptor)
- TPO (thyroid peroxidase)
- DUOX2 (dual oxidase 2)
- IGSF1 (immunoglobulin superfamily member 1)

Score 0.1 to 0.3 (19):
- BGLAP (bone gamma-carboxyglutamate protein)
- RUNX2 (RUNX family transcription factor 2)
- EGR1 (early growth response 1)
- FOXE1 (forkhead box E1)
- G6PD (glucose-6-phosphate dehydrogenase)
- GH1 (growth hormone 1)
- GHR (growth hormone receptor)
- IGF1 (insulin like growth factor 1)
- INHBB (inhibin subunit beta B)
- NEFM (neurofilament medium chain)
- NEFH (neurofilament heavy chain)
- NEFL (neurofilament light chain)
- NGFR (nerve growth factor receptor)
- TG (thyroglobulin)
- TRHR (thyrotropin releasing hormone receptor)
- PAX8 (paired box 8)
- ARPC5 (actin related protein 2/3 complex subunit 5)
- ATP5PD (ATP synthase peripheral stalk subunit d)
- PPARGC1A (PPARG coactivator 1 alpha)

Score below 0.1, mostly text-mined (3):
APOE DIO2 TRH
